GO0010460 positive regulation of heart rate
Homo sapiens, miEAA, miRWalk GO mature

microRNAs (13):
- hsa-miR-124-3p
- hsa-miR-181a-5p
- hsa-miR-155-5p
- hsa-miR-26b-5p
- hsa-miR-125b-5p
- hsa-miR-128-3p
- hsa-miR-148b-3p
- hsa-miR-199a-5p
- hsa-miR-98-5p
- hsa-miR-335-5p
- hsa-miR-26a-5p
- hsa-miR-1-3p
- hsa-miR-484
